Cyclic nucleotide-gated channel alpha-1 (CNGA1)
Therapeutic Target Database, clinical trial target

Gene: CNGA1
Synonyms: cGMP-gated cation channel alpha-1; Rod photoreceptor cGMP-gated channel subunit alpha; Cyclic nucleotide-gated channel, photoreceptor; Cyclic nucleotide-gated cation channel 1; CNG1; CNG-1; CNG channel alpha-1; CNCG1; CNCG
Function: Visual signal transduction is mediated by a G-protein coupled cascade using cGMP as second messenger. This protein can be activated by cyclic GMP which leads to an opening of the cation channel and thereby causing a depolarization of rod photoreceptors.

Drugs by highest clinical status
Clinical trial: dequalinium (blocker (channel blocker))
Investigative: H-8 (blocker (channel blocker)); L-(cis)-diltiazem (blocker (channel blocker))
